# spondyloepiphyseal dysplasia tarda

Organism: Homo sapiens
Source: GenCC gene-disease validity submissions

Genes (1):
- TRAPPC2 (trafficking protein particle complex subunit 2): supportive (autosomal dominant, Orphanet) PMID:20301324

Identifier: MONDO:0019667
